putamen, right
Homo sapiens, Harmonizome dataset Allen Brain Atlas Adult Human Brain Tissue Gene Expression Profiles

Set type: tissue
Association: gene-tissue associations by differential expression of gene across tissues
Measurement: gene expression by microarray

High expression (1048):
CACNA2D4 MMD2 KPRP CAP1 ASPHD1 ZNF93 PPP1R16B ADCY5 PHLDB3 JCAD INPP5A KCNJ1 GALNT1 SH3RF2 TNIK LOC283701 NOB1 WNT6 RAP1GAP UPB1 NBPF22P FLRT1 IL17RA APOC2 KCNJ5-AS1
PMEPA1 MAPK4 EFR3B MN1 C22orf31 GNG7 NT5C3B DNMT3A PTPN7 EYA1 CDH11 TMEM131L PDE10A DDIT4L FOXP1 UBQLN4 CCDC88C MXRA7 SLC32A1 LOC344593 ABLIM2 CYP46A1 SLC30A4 RGS20 KCNAB1
ZNF467 KCNH4 RAPGEF1 CA12 LINC01551 STRN PEAK1 ADAMTS19 SLC25A23 DIO3OS FHDC1 RASGRP2 KREMEN1 LYAR EEIG1 MERTK MARK4 ADD1 SYNDIG1L FNBP1L PPP1R1B RGS9 DGKI PGAP6 EDN1
BCR MBD2 GNAL RASD2 ONECUT3 ADORA2A GNAO1 SCARB1 NT5E NRN1L ANO3 IVNS1ABP PPP1R7 SLMAP PDZD2 TDRD12 LRP4 PHACTR1 LARS2 TLNRD1 DRD2 SIK3 MSH3 HEY1 ARPP21
RARB CCDC47 OSBPL8 ZMAT2 ONECUT2 DGKB SAT1 TECTA PDE1B SMOC2 ADRA2C PANX3 CALCOCO1 ENTPD3 RGS7BP BATF METTL8 INF2 YPEL1 TPBG YARS1 SCN4B CDIN1 MECOM ITGB1BP1
FBXL16 ST8SIA3 GGTA1P METTL9 PCNT PDE7B LINGO3 DLX6 NQO1 GPR88 ASIC1 UBR7 CARNMT1 DACT2 ATP2B1 FTCD TMEM158 MPRIP IMPA2 COCH BSPRY TESC DRD1 PPP1R1A ALDH2
FAM168B LRPAP1 TP53BP2 TBL1Y KCNK2 KTN1-AS1 CHRDL1 GRIK4 RIDA LRRC10B OBSCN-AS1 ALDH1L1 CHST15 SOWAHA RIC8B LOC643923 SPRED1 PASK ERICH4 RLBP1 GHRLOS FOXO1 STRIP2 OTOF LDLRAD4
TBC1D16 LPL SFN RYR3 GPR6 IL17D CABLES1 CCN1 OAF FAT3 CNTFR GPR158 SORBS1 TEX15 BCL11B SLC1A2 DACH1 VLDLR-AS1 RGS14 PWWP2B LOC100129781 MIR9-1HG POU3F1 HNRNPUL2 TBC1D10C
SH3YL1 ACTR3BP2 EML1 PTPN11 GTF2H5 GPR52 WFDC2 ENDOU ZNF516 ACBD7 ULK1 ACR NFATC2 LRRC37A6P GUCY1A2 RHOJ LINC00319 RHOBTB3 SLK METRN DUSP8 GP1BB SLC2A4 STOM HPCA
NR1I3 MEIS2 TOMM70 TRIML2 C6orf141 FAM78A FAM171A1 RPS6KA5 HSD17B6 CHMP3 LRRC56 MYO10 SNTA1 PRR19 MAPKAP1 LRRC43 TTC12 SLC25A37 CAVIN4 MOB3B PBX2 PENK CORT EPB41L2 HRH2
RAB5C CNR1 TMEM45A GRM3 LOC729683 HACD2 PTPN5 BTBD19 TPD52L1 OTUD4 ERF PREX2 PLCB2 SRGAP1 CD226 SBSN EDEM1 DCX LINC00239 RXRG RNF7 CCDC150 SPEG PRDM16-DT ZBTB24
PLEK ANGEL2 DENND11 SLC34A1 RBM20 LOC100289058 DECR1 SLC9A7 PPP1R9A RAD54L ACTN2 HIF3A MPST MLF1 FBXO46 CACNA1H FAM95C ASRGL1 ZNF682 FRS2 SIRAL1 MIEN1 WDR86-AS1 WWC1 IFNA16
C3orf70 KLF15 ZSWIM6 GARIN1A DDO METTL16 MAN2B2 CST3 MTHFD1 TEF NUDT1 ETNPPL GNG5 SH2D5 RANBP3L BAIAP2 REXO1 RIMS4 TBC1D26 PRR7 KCTD17 ME3 RPF1 BBS2 CORO2B
BMP6 KIF1C ITGAE AMZ2 CCDC39 HS3ST5 ALDH6A1 IGSF11 SMAD3 TMPRSS5 SLITRK2 SORCS2 RRP1B B3GNT2 TK1 TMEM44 DRD3 PRKAG2 KRTDAP POU3F3 MRPL42P5 KNOP1 DGKH GPC5 SMARCD1
TBL1X ZNF710 ZBTB47 ATG16L1 TMT1A GPR27 SERP1 FBH1 ZNF883 WIF1 GABPA ZNF732 FLACC1 HSPBP1 SETD3 CENPB C4orf50 ZC3H12C HTR4 ALDH4A1 NETO2 CDK6 ZNF106 GPR139 GUCY1A1
RCSD1 SMPD3 LDB1 DCLK3 TMEM272 ACTR3B SNORD81 WIPF3 GCLC KCNIP2 NSG2 KLHL25 OR5T2 GPAT2 GLI3 PHF21B MACROD2 RIPPLY3 RAB40B RYR2 PRB1 DLGAP3 DIAPH2 PCP4L1 LOC100131532
EGR2 B3GALT5-AS1 RUNX1-IT1 PCP4 ANKS1B RAPGEF3 RCAN1 MCM3 PTGIS CXCL11 OBSCN DLG4 NPAS4 ANKRD20A8P GPR137B SPATA1 FOXO4 NPPB PLPPR1 NDUFAF8 ADAMTS3 IGFBPL1 MIR9-2HG TTC22 CREM
USP2 TMEM50A ADISSP GSTM2P1 CNMD NCDN SEC14L1 ACTR3C ANKRD34B RTTN CXCL1 LOC400684 NOS1 GINS3 JAKMIP1 CDK19 KIAA0753 RPS27 ACVR1C MAP3K5 RACGAP1 TRMT13 SDCCAG8 SLC1A3 ACSS1
ADGRV1 YLPM1 TAC1 PNLDC1 FAM133B GRID1 CFAP68 PPP2R2B KLB CFAP96 TAPT1-AS1 ADCY3 GPR155 MSI2 CYP1B1-AS1 CDHR1 LRRN1 SLC4A3 CFTR F3 NPY5R LAMP5 LRTM2 INTS7 GAS2L2
TTLL11 KAT2B GPR45 ARHGEF17 ANKRD13A ATP13A3 APOC1 KLF5 DPYSL5 ARMH1 DRC11 VIM HTR1D CCDC78 SNORD22 KLF8 DOCK4 RPSAP9 LOC100287590 SELENBP1 DDX54 BAIAP2-DT TLE4 KCTD1 SLCO1C1
ALG9 NCOA2 ALG13 RPL39 ZC3H7B TYR FAM120A TRIM71 DOCK11 RRP7A GVINP1 IDH2 NDUFS3 VSIG1 CTTNBP2 FBLN1 TBX15 PLA2G10 LIMD2 SDS TLCD5 TNFSF13 SIX1 RERG SSBP4
ANGPT2 NTN5 GTF3C6 EGFR DLC1 LOXHD1 ABHD12B YJEFN3 ARAP2 SIX3 FZD2 CYRIB SGK3 NIPAL1 BATF3 LINC02249 DKK3 USF2 H2BC12 SHB PDYN PPP2R2A RPSAP15 FKBP10 ARHGEF2
MPPED2 PHKA1 LDAH RPS20 NCEH1 ZNF615 KDM3A CD302 MYB PALM MAD1L1 TBC1D28 PTGR2 ELMOD1 GSTM2 CRYBG3 ASAP2 SPATA13 ZNF385B ZNF713 TRIB1 CHP2 GABPB2 AUTS2 PTP4A2
PRKCH DPP6 RHPN1-AS1 KIF24 C8orf48 MRPL35 DNAH6 RBM19 SFTA1P ZFR NUCB2 OPN4 ZFP69B NCAN ZNF469 PNO1 CTXN1 PLGRKT MYO6 ANKRD20A13P DBP MDH1B ERBB4 INHBA KLRC1
P2RY1 MR1 ECPAS IGSF5 PDGFRB ALDH7A1 MCMDC2 DUSP7 LOC442113 PLB1 FTCDNL1 TLE1 CFAP107 VLDLR ZNF432 ABCA1 SUCLG2 HELB SLC4A4 FAS UBE3D TCF3 ANKRD20A5P CACNA1E KLHL13
CLVS1 IZUMO4 ATP6V1E2 WNT8A RIPOR1 AMER2 FTL SERTAD4 ADAM8 PLPP3 ALPK1 MUC20 RASL10B TMEM120B PRR23B MAN1A1 FLJ44635 PPP3CA EOLA2-DT CPSF7 ZWILCH CDK11B ACAA2 LAMB2 WDR17
ICMT-DT TCEA1 SMARCE1 TMOD3 ANKRD45 CDK17 PPP1CA UGT2B17 ECD PIANP SH3BGR RDH10 MFGE8 TRMT61A UBD RRP7BP DNM1P46 SAP30 DOCK7 KIRREL3 CMPK2 TENT2 MTND4P12 KRTAP10-5 NOTCH2
ECI2 PHF21A ALMS1P1 DENND1C DSCAML1 MLC1 PRTFDC1 TDRP OVOS1P B3GLCT ISY1 DNAH11 PRMT8 AGFG2 FAM184B PARS2 CLDN23 ZC3HAV1L GPR63 HBB TRERF1 GPAM RBM33 C2CD2L NACC1
PCDH10 LRP3 ADHFE1 MARVELD1 CHST11 CYP1B1 RUNX1 SPTBN1 NPR1 GAD2 NLGN2 LTO1 LNP1 PPP6R1 ISLR2 FGF13 LOC399815 SCIN BRD10 IMPG1 SDHC AGAP2 EEF1A1P12 LOC644563 CD58
CFAP418 DPY19L3 ANKRD20A11P NUP93 ARPP19 GPR149 COL25A1 TTYH1 CCDC196 GSTM1 DNAJC3 CEP126 PARP11 ARMC2 PRKD1 PCDHGA12 CNNM1 RPS26P11 DGAT2 RBP1 ADA IFNA4 MECP2 ZSCAN5A EPAS1
EEF1A1P9 RSAD2 PSKH1 EIF2D WWP1 DTNBP1 KL EEF1A1P24 NMNAT1 ADCY9 GAR1 H2BC4 MINDY4 SGIP1 SCRG1 CFAP276 LRRTM3 GABRA4 ROBO2 OCLN MARCHF10 LOC729973 DUSP23 TANC2 SESN3
FLNA C11orf24 SYNPO ALKBH8 LINC02693 IL17RD ZNF286A DIAPH1 EGR4 CD52 BBOF1 LOC100294033 SNN DLX5 CD27-AS1 USP36 RGS8 NPAS2 LRRC7 ACE CRACR2A TXLNGY CYP20A1 LZTS1 DBF4
C5 RNF150 PRKCB STK31 MINK1 ZNF598 PALLD GLUL HABP4 PON2 RPS6KA2 RPS6KA3 RFLNB P2RY14 ACTN1 HTR6 DCC HYDIN ANKRD20A3P CRABP2 ZMYND11 PNMT GOLGA7 CACNA2D3 ATP8A1
TAS2R1 NDRG2 AHSA2P TDRD5 PNPLA7 IFITM2 NENF NNAT ALAS2 PELI1 MALAT1 KHSRP ALDH3A2 ARHGAP1 KCNT1 AKR1C3 SMARCC1 LOC100240735 POU2AF3 C1orf54 NUCKS1 TBC1D10A GSG1L MXI1 PPP2R5A
PDE8B LRRTM2 TRIM8 SYTL5 IFNAR1 PHLPP1 TPT1P9 FER1L4 ZNF705D CYP4V2 GPR37L1 SH3GLB1 PTPRZ1 RRN3P3 TAL2 FBF1 JAM2 KIRREL2 PACS1 NEXN TMEM86B LRRC36 EMX2 NKAIN3 LRRC39
NIN DNAJC7 EPB41L4A ACOX2 CERCAM HLCS PPP1R3C NCKAP5 TRAF3IP2-AS1 ACKR3 EVPL TMED6 ACIN1 FAM149A RBM48 CNTNAP3P2 DPY19L2P3 TBCD CFAP184 ZNF473CR EXD2 GADD45A CETN4P DNAJC25-GNG10 PPP1R9B
DHFR2 PLIN2 SQOR CPNE5 RCN1 DNAH2 HCAR1 MIS12 APOE WNT2B GSTM3 BCAN SERTAD2 NEK6 ZSCAN5B G2E3 ZNF66 WARS2 CENPO COLCA1 DENND1B EQTN CSAG1 HEPH DAP
RASGEF1B ANKRD20A9P ST3GAL2 NEDD4L KRTAP10-10 SEM1 NEB PPP2R2C ADI1 FGFRL1 WDR86 TMEM184A SLC9A1 TMEM116 TPT1P4 TJP1 SP2 FHOD1 TRMT10A ADAR NCAPG2 HTRA1 EIF4E3 LTB4R CEP164
CEBPA-DT AZGP1 TOMM34 MDN1 FAR2 THADA CASP7 CYBRD1 DENND2C AQP4-AS1 ARNT2 REM2 RGS2 ABHD17C SMAD7 NR4A1 GPM6B AMOT ZCCHC24 CDH6 SOX9-AS1 FGFR3 DMKN ATXN1 IFITM1
PRSS35 WNT10A LOC100130264 KIF19 TRAF5 AARD ZSCAN2 FBXO3 OPALIN MZT1 ICAM3 MAPK1 AKAP17A AHCYL2 PRODH MLLT3 RPLP1 TTL ZBTB37 MRM1 CHMP2A RPA4 KLRC2 ADK CDH26
ETFA IKBIP IGF2BP3 CELF3 CISD3 OVCH1 FAM238C KRT7 PITPNC1 RBFOX1 C7orf57 PDCD11 DAG1 POFUT3 PHF8 CDH1 MYLIP TRIQK PABPC1L GINS2 CNTNAP3 MT3 ACRV1 EIF1P3 TFCP2L1
RTL5 SPANXN2 CD8A FGD6 PPIL6 FAM86DP PNPLA8 SZRD1 MRO PPM1M SLC25A18 TCAF1 SLC6A13 NOTCH2NLA ZNF785 SHISA7 HRH3 RPS19 ADORA2B CST5 NSA2 ZMIZ2 LRRCC1

Low expression (546):
GNAS, TPST1, SNX16, ASNSD1, TMEM267, TSC22D2, LSM11, FCRLB, TUFT1, SPMIP5, EAPP, RNF149, ALDH1L2, MAN1C1, HDAC9, SLC25A36, ABCA5, C9orf72, LOC613038, PSMG1, CPEB1, ST8SIA1, TUBA3D, CACYBP, CDADC1,
DAAM1, TMED3, MTHFD1L, AMACR, SMPDL3A, TMX4, FRS3, COL21A1, BEAN1, SNX14, UBE2E2, TUBA1B, CCDC186, YIPF5, TUBB, MAST1, GRPEL2, PPIP5K2, PEX3, TMEM163, HSF2, NFU1, RANBP1, TUBA4B, GPR162,
RTBDN, OXR1, ELAVL4, SH2D3C, TRIM27, TRPV2, RMC1, AHNAK2, AK1, FAM241B, CHPF2, ESYT1, TBCC, NANS, CLUL1, CDC37L1, PGAP4, GPR68, SHC1, C1orf174, BTBD3, TUBB3, PPM1E, VCP, CKAP4,
UNC119, PITHD1, UBE2N, EPDR1, PPM1J, MORF4L2, TUBB7P, ANTKMT, TBK1, KCNJ6, SHOC2, TUBAP2, TMEM108, SYT13, SNHG7, CHST8, LOC344967, LOC729164, LAMA5, YWHAQ, GFER, RAB1A, BLVRA, MAP2K6, PSMB4,
AP1M1, RARRES1, TUBBP6, TBCCD1, TRMT112, TRIB3, SEC62, FAHD1, CD6, MKRN1, SMIM29, ADCYAP1, AIG1, RCN3, TUBB4B, SEC31A, VDAC3, SIDT1, HMGCLL1, UBE2QL1, TIGD5, TMEM237, NGLY1, PPP1R17, CCDC177,
PWP1, PRPS1L1, EIF6, POLR2B, CNTN6, SLC37A4, CISD2, PRR3, SLX1A, RET, PTPRU, SRPRB, BRME1, TCERG1L, APOL2, KCNE2, TMEM14A, KIF3A, RAB14, SNCB, NAP1L3, MYO16, AUH, ZNF681, ACYP1,
LNPK, CCDC24, NOS1AP, SEC61A2, PRKAR2A, PRPH2, VMO1, FAM169A, SLC6A15, OBSL1, AFF2, RBM11, TUBA4A, TP53I11, PPID, FIBP, ATP6V1A, PSMD11, XYLB, MTMR9, MAEA, FNDC10, XXYLT1, TMEM65, C15orf40,
EEF1E1, SSH1, SRGAP3, MAP1B, FAM135A, COMTD1, UAP1, UBE2Q2, CAMK2D, GALNT9, MORF4L1, LRRC75B, ELAVL2, ASNS, IFI27L1, ARL6IP1, RASA1, VSNL1, MAPK8, MYG1, HSD17B7, LSM12, TTPAL, SLC25A32, LOC100133920,
PNMA3, OTULINL, PRKACA, ATP6V1F, TUBA1A, SESN2, ZDHHC21, METTL15, GOT2, CEP170, GABBR2, PODXL2, ATP13A2, CCNB1, CCNF, FLOT1, NSUN6, BDNF, RABGGTA, CPEB3, ATP6V0B, PTS, NRBP1, TIMM22, PARPBP,
YPEL4, CCDC184, YWHAH, ANKRD34C, VPS28, DIPK1B, ADCY8, TMIE, WDR36, PIP4P1, ATP6V1B2, BAALC-AS2, NAP1L5, PPP3CC, SLC27A4, KCNJ3, LURAP1L, EFR3A, TBPL1, INAFM1, SEPTIN6, CA13, APBB3, MESP1, PLS1,
SPIN2B, TMEM60, PIGW, PYGB, ZNF280C, CHAC1, AMPH, STRIP1, FBXO22, SLC2A6, SACM1L, GNG13, PTX3, GFPT1, SCPEP1, CCNQ, RAD51C, HPCAL1, ENDOG, PSMC1, CREB3L3, MCAT, CABLES2, MAP1LC3A, SMAP1,
ANKRD46, MRPL38, ABTB3, INSIG1, YRDC, EBPL, SEZ6L, RHOF, MAD2L1BP, LOC100268168, SNX10, FBXO27, EIF4E1B, ADRA2A, TMEM242, AUNIP, TIMM13, MAGI3, NUB1, CADPS, FLT3, C10orf88, PRELID3A, TRPC5, RWDD2A,
LDLR, RNGTT, TRMT10C, RUSC1, TAF6L, RGS6, IFITM10, LRSAM1, CCNH, TMEM169, IGDCC3, TIMM23, ATP6V1G1, RABAC1, AGPAT2, MYL7, KCNC4, HSD17B7P2, LOC387820, ERG28, SLC20A1, TCEAL1, TRIM32, SRA1, STMN1,
GOLPH3L, GRP, MEI1, TUBE1, ABCA6, STRAP, NME7, HSDL1, TCEAL7, NECAP1, ANKRD9, LOC389705, SC5D, TAF5, CDC34, KIFAP3, SNX4, GPX1, ARFIP2, CDC42, COPG1, MLXIPL, CORO2A, ORC3, MYO15A,
NABP1, WDR70, STAM, EIF3I, PKIB, CCDC12, RPP25, TM2D2, PRMT9, MAGED2, ZDHHC15, ATP8A2, ABCF3, SHMT2, TUBB2A, LRFN2, PGM2L1, EPN3, LETM2, ACAT2, CCT2, ZNF669, TEX30, SYNGR3, DSTN,
EDEM3, PLCXD3, ASB13, AVPI1, CKMT1A, MFAP3, GPHRB, TMEM35A, CLTA, PABIR1, ATP11B, SAR1A, MYADM, SLC29A4, ARL4C, NUP50, NPPC, SEZ6L2, GCHFR, DPY30, STMN2, ZFP28, PRC1, TRO, PIM1,
TRAPPC3, BPNT2, LYRM1, TMSB15B, GDAP1L1, DNAAF2, FUT1, SNAP91, MARCHF11, FAM220A, TRIM2, NIT1, GNAI1, KRT86, PSMD12, HSPA4L, MRPL21, SLC7A1, MLLT11, CARD19, SLC7A4, BSCL2, P4HA2, MNMIP1, SETDB2,
RUSC2, INGX, PHKG2, SEC22B, TRPC1, MED10, PDE4D, LOC730101, PRPF4, UQCC3, OCRL, ACTR10, LYPD6B, SLC39A14, CBX3, ARPC1A, RNF19A, TMEM11, ITGA3, LOC344382, NFIL3, MRPS11, ARRB2, FLJ32790, CIMIP2A,
HSF4, LGI2, TUBG1, FAM110B, KPNA5, NPM2, MTREX, AURKAIP1, DKK1, MAGEE2, GRAMD1A, GEMIN4, AVEN, CA10, UBFD1, BBC3, AQP11, ONECUT1, APOO, GCLM, GUCA1B, B4GALT7, NPRL2, GTF2B, BICD1,
TBC1D9, MCRIP1, BPGM, ACOT7, NKRF, CSE1L, MYRIP, STX12, RPS26, TSPAN33, ASS1, FDFT1, CAPS2, TMEM222, CERK, GRK3, PSMC1P4, MGC12916, ARHGAP9, TUBA1C, ARHGDIG, ACTR8, MAPK8IP2, GOLM1, MAEL,
EXOSC7, ZNF222, CDS2, GFUS, EIF4E, MAP3K6, NQO2, PPARG, ALS2CL, SLC67A1, MPP3, INSIG2, QRFPR, MAP3K9, CLCN6, ATP5IF1, PARG, SPTSSB, UBE2Z, SMIM14, TBC1D19, GFM1, USP9X, TELO2, RANBP6,
GFRA2, PRKAG1, GOLGA7B, PRDX2, RTL8A, KLK10, DYNLT5, TMEM183A, ZNF544, RANBP17, FDPS, SLC22A17, NDNF, STRADA, NAP1L2, ABCA3, BCL9, GLI1, PALM3, KNDC1, IGFBP1
